common variable immunodeficiency 13
Rattus norvegicus, Rat Genome Database disease ontology annotations

A common variable immunodeficiency that is characterized by recurrent bacterial infections, mainly affecting the respiratory tract, and associated with hypogammaglobulinemia and decreased numbers of B cells and that has material basis in heterozygous mutation in the IKZF1 gene on chromosome 7p12.

Identifier: DOID:0081155
Synonyms: CVID13; IKZF1-RELATED CONDITION; IKZF1-RELATED DISORDERS; PANCYTOPENIA DUE TO IKZF1 MUTATIONS
Parent terms: is a autosomal dominant disease; is a common variable immunodeficiency
Evidence codes: ISO sequence orthology

Genes annotated directly (1):
- Ikzf1 (IKAROS family zinc finger 1): ISO from OMIM; ISO from ClinVar PMID:10463586
